# LOC100507680

Organism: Homo sapiens
Source: Enrichr library BioPlex 2017
Set type: proteins that physically interact with the named protein or belong to its complex
Resource: http://bioplex.hms.harvard.edu/

Genes (40):
- ADAM2 (ADAM metallopeptidase domain 2)
- APOM (apolipoprotein M)
- CD300E (CD300e molecule)
- CD3E (CD3 epsilon subunit of T-cell receptor complex)
- CDC50B (cell division cycle 50 P4-ATPase accessory subunit B)
- CRIPTO (cripto, EGF-CFC family member)
- DLK2 (delta like non-canonical Notch ligand 2)
- ENTPD7 (ectonucleoside triphosphate diphosphohydrolase 7)
- ERBB3 (erb-b2 receptor tyrosine kinase 3)
- FCGRT (Fc gamma receptor and transporter)
- FUT3 (fucosyltransferase 3 (Lewis blood group))
- GABRA6 (gamma-aminobutyric acid type A receptor subunit alpha6)
- GABRE (gamma-aminobutyric acid type A receptor subunit epsilon)
- GABRG2 (gamma-aminobutyric acid type A receptor subunit gamma2)
- GLB1 (galactosidase beta 1)
- HLA-B (major histocompatibility complex, class I, B)
- HLA-C (major histocompatibility complex, class I, C)
- HLA-DQA1 (major histocompatibility complex, class II, DQ alpha 1)
- HLA-E (major histocompatibility complex, class I, E)
- HLA-G (major histocompatibility complex, class I, G)
- HS2ST1 (heparan sulfate 2-O-sulfotransferase 1)
- IL12RB2 (interleukin 12 receptor subunit beta 2)
- IL13RA2 (interleukin 13 receptor subunit alpha 2)
- IL20RB (interleukin 20 receptor subunit beta)
- IL27RA (interleukin 27 receptor subunit alpha)
- ITM2B (integral membrane protein 2B)
- LILRB4 (leukocyte immunoglobulin like receptor B4)
- LRRC4C (leucine rich repeat containing 4C)
- MME (membrane metalloendopeptidase)
- NRN1 (neuritin 1)
- OPCML (opioid binding protein/cell adhesion molecule like)
- P2RX5 (purinergic receptor P2X 5)
- PCDHB11 (protocadherin beta 11)
- PKD1L1-AS1 (PKD1L1 antisense RNA 1)
- PRG2 (proteoglycan 2, pro eosinophil major basic protein)
- SCARA3 (scavenger receptor class A member 3)
- SCNN1D (sodium channel epithelial 1 subunit delta)
- SLC39A5 (solute carrier family 39 member 5)
- TOR1A (torsin family 1 member A)
- ZACN (zinc activated ion channel)
